# Hemipyocyanine

Organism: Homo sapiens
Source: Probes & Drugs

Targets (9):
- FBXO3 (F-box protein 3): biochemical pActivity 5.18
- RORC (RAR related orphan receptor C): biochemical pActivity 5.38
- RAB9A (RAB9A, member RAS oncogene family): biochemical pActivity 5.2
- ALDH1A1 (aldehyde dehydrogenase 1 family member A1): biochemical pActivity 4.55
- TGR: biochemical pActivity 4.25
- KMT2A (lysine methyltransferase 2A): biochemical pActivity 5.35
- MAPT (microtubule associated protein tau): biochemical pActivity 4.8
- GAA (alpha glucosidase): biochemical pActivity 4.65
- NPSR1 (neuropeptide S receptor 1): biochemical pActivity 4.8
